Organism: Homo sapiens
Source: Human Phenotype Ontology gene annotations

Genes with this phenotype in their diseases (4):
- ABCD1 (ATP binding cassette subfamily D member 1): Adrenomyeloneuropathy (ORPHA:139399, frequent)
- CYP27A1 (cytochrome P450 family 27 subfamily A member 1): cerebrotendinous xanthomatosis (OMIM:213700)
- HYCC1 (hyccin PI4KA lipid kinase complex subunit 1): leukodystrophy, hypomyelinating, 5 (OMIM:610532, 6/10)
- TTPA (alpha tocopherol transfer protein): familial isolated deficiency of vitamin E (OMIM:277460, 1/1)

Genes in whose patients this phenotype was looked for and not seen (1):
- ALS2 (alsin Rho guanine nucleotide exchange factor ALS2): amyotrophic lateral sclerosis type 2, juvenile (OMIM:205100, 0/1)

Phenotype: Delayed somatosensory central conduction time
An abnormal increase (delay) in the somatosensory central conduction time (CCT), which can be measured from the peak of N13 to the peak of N20 (peak CCT) or from the onset of N11 to the onset of N20 (onset CCT).
Identifier: HP:0100291
Parent terms: is a Abnormality of somatosensory evoked potentials
